Organism: Homo sapiens
Source: HGNC gene groups

Members (3):
- TELO2 (telomere maintenance 2)
- TTI1 (TELO2 interacting protein 1)
- TTI2 (TELO2 interacting protein 2)

Gene group: TTT complex
In response to DNA damage, cells activate a complex signal transduction network called the DNA damage response (DDR).   TTI1 (Tel two-interacting protein 1) and TTI2 are highly conserved regulators of the DDR in mammals, protect cells from spontaneous DNA damage and are required for the establishment of the intra-S and G2/M checkpoints.    TTI1 and TTI2 exist in multiple complexes, including a 2-MDa complex with TEL2 (telomere maintenance 2), called the Triple T complex, and phosphoinositide-3-kinase-related protein kinases (PIKKs) such as ataxia telangiectasia-mutated (ATM). The components of the TTT complex are mutually dependent on each other, and act as critical regulators of PIKK abundance and checkpoint signaling. References: PMID:20810650, PMID:24657168, PMID:24794838, PMID:27132593.
Identifier: HGNC group 1320
